Organism: Homo sapiens
Source: Harmonizome dataset Pathway Commons Protein-Protein Interactions
Set type: interacting protein
Association: protein-protein associations from low-throughput or high-throughput protein-protein interaction data
Measurement: association by data aggregation

Genes (18):
SF1, NRF1, HSPA8, GTF3C4, HSPA5, EXOSC1, HSP90AA1, TUBB3, FOXK1, TUBB2A, HSP90AB1, HSPA1L, LRPPRC, KIN, EXOSC8, TUBB2B, EXOSC2, TUBB4A

Gene list: METTL22
methyltransferase like 22.  (NCBI Entrez Gene Database, 79091)
Link: http://www.ncbi.nlm.nih.gov/gene/79091
